# normal cellular glutamine level

Organism: Schizosaccharomyces pombe
Source: PomBase single-locus phenotype annotations

A cell phenotype observed in the vegetative growth phase of the life cycle in which the amount of L-glutamine measured in the cell is normal (i.e. indistinguishable from wild type).

Genes whose perturbation gives this phenotype (1):
- atg22 (vacuolar amino acid transmembrane transporter Atg22): atg22delta (deletion, Substance quantification) PMID:21307582

Identifier: FYPO:0001636
Synonyms: normal cellular glutamine level during vegetative growth; normal cellular L-glutamine level; normal level of glutamine in cell
Parent terms: is a normal level of substance in cell during vegetative growth
Child terms with annotated genes: normal vacuolar glutamine level (1)
